GO term: regulation of signal transduction
Species: Candida tropicalis MYA-3404
Database: Gene Ontology annotations
Description: Any process that modulates the frequency, rate or extent of signal transduction.
Identifier: GO:0009966
Parent terms: is a regulation of cell communication; is a regulation of signaling; is a regulation of response to stimulus
Regulates: regulates signal transduction
Child terms with annotated genes: regulation of G protein-coupled receptor signaling pathway (5); positive regulation of signal transduction (2); negative regulation of signal transduction (11); adaptation of signaling pathway (1); regulation of intracellular signal transduction (26)
Aspect: biological process
Evidence codes: IEA electronic annotation

Genes annotated directly (2):
- CTRG_00203 (uncharacterized protein): acts upstream of or within, IEA
- CTRG_00305 (uncharacterized protein): acts upstream of or within, IEA

Further genes annotated to more specific terms (32):
CPP1, CDC24, PDE2, CTRG_06225, BUD5, MSB2, LRG1, GEA2, LTE1, CSC25, TUS1, RAX1, CTRG_03429, SST2, SEC7, CTRG_00849, IRA2, SSY1, CTRG_05122, SRV2, IQG1, TSC2, PPZ1, BEM2, BUD2,
SAP30, CTRG_04925, RGS2, ROM2, CTRG_06132, PDE1, CTRG_01693
